# chemoattractant activity involved in axon guidance

Organism: Rattus norvegicus
Source: Gene Ontology annotations
Aspect: molecular function
Evidence codes: ISO sequence orthology

Any chemoattractant activity that is involved in axon guidance.

Genes annotated directly (2):
- Wnt7b (Wnt family member 7B): enables, ISO
- Wnt5a (Wnt family member 5A): enables, ISO

Identifier: GO:1902379
Synonyms: chemoattractant activity involved in axon pathfinding
Parent terms: is a chemoattractant activity
